Organism: Homo sapiens
Source: Harmonizome dataset GO Biological Process Annotations 2025
Set type: biological process
Association: gene-biological process associations from curated gene annotations
Measurement: association by literature curation

Genes (8):
NUS1, DPM3, DHDDS, DPM1, SRD5A3, DHRSX, DPM2, DOLK

Gene set: dolichol metabolic process
The chemical reactions and pathways involving dolichols, any 2,3-dihydropolyprenol derived from four or more linked isoprene units. (Gene Ontology, GO_0019348)
Link: http://amigo.geneontology.org/amigo/term/GO:0019348
